dolichal reductase (NADPH) activity
Rattus norvegicus, Gene Ontology annotations

Catalysis of the reaction: a di-trans,poly-cis-dolichol + NADP+ = a di-trans,poly-cis-dolichal + NADPH + H+.

Identifier: GO:0160197
Synonyms: dolichal reductase [NAD(P)+] activity
Parent terms: is a oxidoreductase activity, acting on the CH-CH group of donors, NAD or NADP as acceptor
Aspect: molecular function
Evidence codes: ISO sequence orthology

Genes annotated directly (1):
- Dhrsx (dehydrogenase/reductase X-linked): enables, ISO
